Relations of Homo sapiens PLA2G4E in MSigDB transcription factor motif sets, through Pathway Commons

PLA2G4E has its expression controlled by TP53.